Organism: Xenopus laevis
Source: Alliance of Genome Resources disease annotations
Evidence codes: IEA electronic annotation

Associated genes (2):
- cdkn1a.L (cyclin-dependent kinase inhibitor 1A L homeolog): marker via orthology, IEA based on CDKN1A (Hsa)
- cdkn1a.S (cyclin-dependent kinase inhibitor 1A S homeolog): marker via orthology, IEA based on CDKN1A (Hsa)

Disease: maxillary sinus squamous cell carcinoma
A squamous cell carcinoma that is located in the maxillary sinus.
Identifier: DOID:7910
Synonyms: epidermoid carcinoma of the maxillofacial sinus
Parent terms: is a maxillary sinus cancer; is a squamous cell carcinoma
